Organism: Dictyostelium discoideum
Source: Gene Ontology annotations
Aspect: molecular function
Evidence codes: IBA biological aspect of ancestor

Genes annotated directly (2):
- wdr13 (WD40 repeat-containing protein): enables, IBA
- DDB_G0283075 (NuA4 histone H4 acetyltransferase complex subunit): enables, IBA

GO term: promoter-specific chromatin binding
Binding to a section of chromatin that is associated with gene promoter sequences of DNA.
Identifier: GO:1990841
Parent terms: is a chromatin binding
